Gene list: Norepinephrine Neurotransmitter Release Cycle
Species: Homo sapiens
Database: Harmonizome dataset Reactome Pathways 2024
Link: https://reactome.org/PathwayBrowser/#/R-HSA-181430
Set type: pathway
Association: protein-pathway associations from curated pathways
Measurement: association by literature curation

Genes (18):
CPLX1, PPFIA1, PPFIA2, TSPOAP1, STX1A, STXBP1, SYT1, SNAP25, RAB3A, MAOA, SLC22A2, VAMP2, SLC22A1, PPFIA3, UNC13B, PPFIA4, SLC18A2, RIMS1
